Lhx5
Mus musculus, miEAA, NPInter mature

microRNAs (2):
- mmu-miR-26a-5p
- mmu-miR-295-3p
